valyl-tRNA aminoacylation
Homo sapiens, Gene Ontology annotations

The process of coupling valine to valyl-tRNA, catalyzed by valyl-tRNA synthetase. The valyl-tRNA synthetase is a class-I synthetase. The activated amino acid is transferred to the 2'-OH group of a valine-accetping tRNA. The 2'-O-aminoacyl-tRNA will ultimately migrate to the 3' position via transesterification.

Identifier: GO:0006438
Parent terms: is a tRNA aminoacylation for protein translation
Aspect: biological process
Evidence codes: IBA biological aspect of ancestor; IEA electronic annotation

Genes annotated directly (2):
- VARS2 (valyl-tRNA synthetase 2, mitochondrial): involved in, IEA; IBA
- VARS1 (valyl-tRNA synthetase 1): involved in, IEA; IBA
